Organism: Xenopus laevis
Source: Gene Ontology annotations
Aspect: molecular function
Evidence codes: IEA electronic annotation

Genes annotated directly (1):
- smox.S: enables, IEA

Further genes annotated to more specific terms (1):
smox.L

GO term: polyamine oxidase activity
Catalysis of the oxidative degradation or interconversion of polyamines.
Identifier: GO:0046592
Parent terms: is a oxidoreductase activity, acting on the CH-NH group of donors, oxygen as acceptor
Child terms with annotated genes: spermine oxidase activity (1); N(1)-acetylpolyamine oxidase activity (2)
